GO term: hematopoietic stem cell migration to bone marrow
Species: Gallus gallus
Database: Gene Ontology annotations
Description: The orderly movement of a hematopoietic stem cell into the bone marrow, and its subsequent positioning within defined functional compartments in that microenvironment. A hematopoietic stem cell is a cell from which all cells of the lymphoid and myeloid lineages develop, including blood cells and cells of the immune system.
Identifier: GO:0097241
Synonyms: hemopoietic stem cell migration to bone marrow
Parent terms: is a hematopoietic stem cell migration
Aspect: biological process
Evidence codes: IEA electronic annotation

Genes annotated directly (3):
- GAS6 (growth arrest specific 6): involved in, IEA
- JAM3 (junctional adhesion molecule 3): involved in, IEA
- JAM2 (junctional adhesion molecule 2): involved in, IEA
